microRNA set: 1-acylglycerophosphoserine O-acyltransferase activity (GO:0106263)
Species: Homo sapiens
Database: miEAA, GO Annotations indirect mature

microRNAs (102):
- hsa-miR-4282
- hsa-miR-7113-3p
- hsa-miR-6870-5p
- hsa-miR-6763-5p
- hsa-miR-3689b-3p
- hsa-miR-4257
- hsa-miR-3667-3p
- hsa-miR-7974
- hsa-miR-513c-3p
- hsa-miR-6779-5p
- hsa-miR-664a-5p
- hsa-miR-513a-3p
- hsa-miR-6731-5p
- hsa-miR-3178
- hsa-miR-874-5p
- hsa-miR-6800-3p
- hsa-miR-4525
- hsa-miR-887-5p
- hsa-miR-24-3p
- hsa-miR-1343-5p
- hsa-miR-3689a-3p
- hsa-miR-3714
- hsa-miR-3613-3p
- hsa-miR-4327
- hsa-miR-4291
- hsa-miR-3977
- hsa-miR-6499-5p
- hsa-miR-939-5p
- hsa-miR-4762-5p
- hsa-miR-513b-5p
- hsa-miR-6747-3p
- hsa-miR-625-5p
- hsa-miR-4477a
- hsa-miR-6847-5p
- hsa-miR-7111-5p
- hsa-miR-3127-3p
- hsa-miR-3150a-3p
- hsa-miR-3910
- hsa-miR-4665-5p
- hsa-miR-6850-3p
- hsa-miR-4794
- hsa-miR-30c-1-3p
- hsa-miR-6752-3p
- hsa-miR-1273h-5p
- hsa-miR-4297
- hsa-miR-6727-3p
- hsa-miR-30b-3p
- hsa-miR-6780a-5p
- hsa-miR-5010-5p
- hsa-miR-4306
- hsa-miR-561-3p
- hsa-miR-6827-5p
- hsa-miR-548as-3p
- hsa-miR-3689c
- hsa-miR-4722-3p
- hsa-miR-4719
- hsa-miR-4644
- hsa-miR-1306-5p
- hsa-miR-3606-3p
- hsa-miR-3175
- hsa-miR-4723-5p
- hsa-miR-3679-3p
- hsa-miR-198
- hsa-miR-6868-3p
- hsa-miR-496
- hsa-miR-6826-3p
- hsa-miR-1275
- hsa-miR-328-3p
- hsa-miR-920
- hsa-miR-4310
- hsa-miR-5591-5p
- hsa-miR-7157-5p
- hsa-miR-519d-5p
- hsa-miR-6069
- hsa-miR-3074-5p
- hsa-miR-6090
- hsa-miR-519e-5p
- hsa-miR-30c-2-3p
- hsa-miR-8085
- hsa-miR-185-5p
- hsa-let-7b-5p
- hsa-miR-5581-5p
- hsa-miR-6825-5p
- hsa-miR-5011-3p
- hsa-miR-5695
- hsa-miR-3149
- hsa-miR-6756-3p
- hsa-miR-7977
- hsa-miR-4284
- hsa-miR-4793-3p
- hsa-miR-515-5p
- hsa-miR-124-3p
- hsa-miR-6726-5p
- hsa-miR-5698
- hsa-miR-218-5p
- hsa-miR-6788-5p
- hsa-miR-8485
- hsa-miR-4325
- hsa-miR-6885-3p
- hsa-miR-506-3p
- hsa-miR-4300
- hsa-miR-98-5p
